Set: Abnormal lower motor neuron morphology
Species: Homo sapiens
Database: Enrichr library DisGeNET
Set type: genes associated with a disease
Resource: https://www.disgenet.org

Genes (11):
- SQSTM1 (sequestosome 1)
- C9orf72 (C9orf72-SMCR8 complex subunit)
- DCTN1 (dynactin subunit 1)
- MATR3 (matrin 3)
- ALS2 (alsin Rho guanine nucleotide exchange factor ALS2)
- TBK1 (TANK binding kinase 1)
- SPG11 (SPG11 vesicle trafficking associated, spatacsin)
- SETX (senataxin)
- SIGMAR1 (sigma receptor chaperone 1)
- C19orf12 (chromosome 19 open reading frame 12)
- PLEKHG5 (pleckstrin homology and RhoGEF domain containing G5)
